Organism: Homo sapiens
Source: ChEA3 tissue library, liver
Content: genes co-expressed with the factor in samples of this tissue

Co-expressed genes (300):
RNF146, TSPYL5, ZNF354C, ZFP28, GOPC, RANBP6, ZNF501, RINT1, ZNF577, NPHP3, ZNF197, PJVK, ZNF12, MAP3K7, C8orf48, ZNF667, MSANTD2, ZNF304, EXOC1, MSANTD4, ZNF202, TMEM168, BIRC2, TMX3, H2BW2,
ZNF418, AC074141.1, TMEM263, RNF133, ZDHHC17, RAB5A, SAMTOR, ZNF17, SMARCAD1, RBFOX2, PRPF39, ZNF155, SNX14, RPL17P43, PPP2R5E, SERINC1, ATP5PBP5, TRPC1, ZNF177, ABRAXAS2, ZNF658B, ZNF671, RSBN1, UBE2E1, NEK7,
ZNF654, PPP4R3A, ALKBH8, ZNF334, HSPA13, ZSCAN12, MARCHF7, KCNIP4, RYK, PNPLA8, KLHL9, PDCD1LG2, GUCA1B, ZNF132, HECTD2, RP11-599B13.8, CACNA2D1, NOC3L, EXOC5, NREP, OXSR1, ARMCX2, KRABD1, ZNF658, FCF1P2,
RNF214, ARL13A, NAA30, TTC17, SEL1L, LAYN, RECK, POLI, RP11-611L7.2, RP11-12A20.12, ZNF300P1, ZBTB6, PCDHGA11, CCDC39, BCLAF1, EML5, PGBD1, ZNF224, COL1A2, SGCG, ZNF222, ZNF558, RND3, MKRN2, CDK13,
ZW10, MFN1, BBS10, GPRASP2, CTD-2623N2.3, SOCS4, TMEM167B, LL0XNC01-116E7.5, LIG4, EDEM3, ZNF510, CAND2, SPMIP3, DCAF5, SECISBP2L, NT5C2, CROT, DESI2, PAFAH1B1, RP3-382I10.3, CMTR2, ZNF879, ZMYND11, ZNF627, ZNF229,
ALCAM, CTF1, PIGN, ZNF10, GS1-304P7.1, RPL7L1P9, RP4-800G7.3, SMIM17, CATSPERE, AC004980.10, RAI14, ZNF225, ZNF287, DKK3, MIS12, RP11-578O24.2, DCAF17, MIOS, PPP3CB, ZNF45, RP11-366M4.11, FAP, SNRPGP12, LSM14A, IFT46,
ZNF841, AC015922.7, MTX3, CCDC89, MXRA8, HERPUD1, ZNF146, EPM2AIP1, ZNF248, HNRNPDL, ZC3H7A, MOXD1, NKAPD1, TRAJ10, PCDHGA12, EFEMP2, TNKS2, CAPN7, ZFP2, RAB23, AASDH, CNPY4, FBXO28, RP11-760D2.12, ZNF25,
USPL1, ZNF491, LL0XNC01-116E7.1, GTF2A1, AC009237.17, AC009238.7, TCF21, ZSCAN12P1, RASA1, RRAGC, VEZF1, RPL39P29, DNAJB9, FBXO3, QKI, SP3, FBXO30, RP11-438N5.4, NAA16, GALNT7, SPAG9, HSPE1P21, ZNF561, CFAP300, RAB3GAP1,
RP11-395G17.1, ZNF256, SLC35B3, ZNF135, ZMAT3, DACT1, RRM2B, WDR5B, CDC50A, RP11-529A4.4, RP11-195F19.29, PPP1R21, NACAD, FZD7, CCNT2, FERMT2, RP11-427E4.1, TMEM43, DDX24, RP11-13A1.2, CD248, OPN1SW, ZNF329, PPP4R1L, LSM3P4,
RP11-638I2.10, ZNF84, EXT2, SENP6, AMD1P2, CTD-2533K21.2, RP11-570P14.1, TOMM20P1, RP11-6C10.1, ANKRA2, RP11-474D14.2, ZNF800, SPCS3, MSTN, IFTAP, LRRC17, FAM162B, RP11-339B21.8, SYNCRIP, RPS15AP11, TIMP3, PHF10, IFNA20P, CCDC80, FSTL1,
FBXO11, ATF2, SF3B1, WNT5A, PTPN21, TCEAL7, CAB39, BCLAF1P2, CTD-2272G21.2, DYNC1LI2, MARVELD1, ARCN1, WDR48, MED23, HBP1, CRYZP1, ZNF195, URI1, ZNF559, CTD-2007H13.1, KRR1, RP5-934G17.6, MTCO1P55, STT3B, TRAJ14,
RPL21P50, APOOP4, RP5-981L23.2, ZNF311, BCL2L2, FBN1, RBAK, BRF2, ATP2B1, OR13C7, MYL6P4, LL0XNC01-138C3.2, MTATP6P19, TTLL2, LEMD3, PALM2AKAP2, CCIN, GPX8, ZNF416, TXLNB, CTD-3199J23.6, ARMCX1, GS1-124K5.7, OR7E163P, ZRANB2

Transcription factor: ZNF502 (zinc finger protein 502)
